Prion Diseases
Homo sapiens, Enrichr library DisGeNET

Set type: genes associated with a disease
Resource: https://www.disgenet.org

Genes (79):
ABCA1 ABCB6 AHSP APCS APOE APP AQP4 BAG6 BRCA2 C4BPA CARD14 CBLL2 CD14 CD40 CD40LG CD9 CHN1 CLU CPNE8 CTSD CX3CL1 CX3CR1 CYBB DAB1 DMRT3
FANCD2 FKBP10 FXN GH1 GJA8 GPI GSN GSS HECTD2 HSPA13 HSPA4 HSPD1 HTT IAPP IGFALS IL1A IL1B IL6 ITM2B KARS1 KCNA3 LAMA3 LGALS1 LRFN5 MAPT
MGRN1 MTR MUL1 NFKB1 OGG1 P4HB PDIA3 PRDX2 PRKN PRND PRNP PSEN1 PTGS2 PVALB RABEPK SERPINA3 SGCG SLC1A3 SMUG1 SNORD3A SOD1 SOD2 SPRN STMN2 TGFB2
TGFB3 TPPP UPK1B YWHAQ
